Organism: Homo sapiens
Source: Enrichr library GO Biological Process 2026
Set type: genes annotated to a Gene Ontology biological process
Resource: http://www.geneontology.org/

Genes (131):
TNFSF4 PLA2G2A FEM1A S100A8 ABCC1 GBP3 IL17RA IL12B CCL5 IFNG WNT5A SERPINE1 TRAF1 APP NAPEPLD CREB3L3 RIPK1 TSLP TNIP1 TLR4 MGST2 LPL NMI CASP5 GBP1
KARS1 PLA2G3 CASP12 IL18 NLRP10 CCL15 IL1R1 TNF CCR2 OSM PLCG2 GBP2 CD81 MDK IL1A NFKBIZ CCR1 IL21 ZDHHC9 TGFB1 AIM2 GBP5 TRADD LILRA5 PDE2A
CD47 S100A12 S100A9 PDCD4 NKG7 CD4 CCL3 TLR7 C2CD4A PTGER4 CASP4 CX3CL1 NUPR1 TTC1 GNA14 NLRP1 IL6ST PYCARD AGTR1 NLRP6 IL23A LBP CCL1 IFI35 DDT
TLR3 GPR4 AGT CASP1 IL33 IL15 DHX9 SETD4 ETS1 OSMR TLR2 IL6 LGALS1 IL1B SNCA PLA2G7 GZMK VAMP8 MMP8 CAMK2N1 CEBPA HYAL2 IL16 NLRP3 GPSM3
C2CD4B TLR9 GSDMD CCN4 NAIP ZP3 ZBP1 MAPK13 ADAM8 IL1RAP NLRP12 IL13 ZDHHC5 MAPK3 MAPK1 NFKBIA DEFB114 IL2 TNFRSF1A STAT3 SNX4 NLRC4 CARD8 CCL7 RPS19
NINJ1 CASP3 TRAF2 MAP3K8 GRN VAMP7

Set: Positive Regulation of Inflammatory Response (GO:0050729)
